# 2nd branchial arch mesenchyme derived from head mesoderm

Organism: Mus musculus
Source: Alliance of Genome Resources curated wild-type expression
Aspect: anatomical structure

Genes expressed here (4):
- Edn1 (endothelin 1): (TS15, RNA in situ) PMID:9449664
- Fn1 (fibronectin 1): (TS13, immunohistochemistry) PMID:8306876
- Tbx1 (T-box 1): (TS17, knock-in reporter) PMID:16284121
- Tcf21 (transcription factor 21): (TS15, RNA in situ) PMID:9733105

Identifier: EMAPA:16280
Parent terms: is a branchial arch mesenchyme derived from head mesoderm; part of 2nd branchial arch mesenchyme
